microRNA: gga-miR-6650-5p
Species: Gallus gallus
Database: miRDB v6.0
Method: targets predicted by MirTarget, scored from 50 to 100; a score above 80 is most likely real

Predicted targets, score 80 to 90 (70):
- BCAT1 (branched chain amino acid transaminase 1)
- BEND4 (BEN domain containing 4)
- UBE2H (ubiquitin conjugating enzyme E2 H)
- ZDHHC15 (zinc finger DHHC-type containing 15)
- RC3H2 (ring finger and CCCH-type domains 2)
- MTFR1 (mitochondrial fission regulator 1)
- ZBTB43 (zinc finger and BTB domain containing 43)
- NRXN1 (neurexin 1)
- CD151 (CD151 molecule)
- TNFSF4 (tumor necrosis factor superfamily member 4)
- WASF3L (WASP family member 3 like)
- RBFOX1 (RNA binding fox-1 homolog 1)
- PARVB (parvin beta)
- CARD11 (caspase recruitment domain family member 11)
- LRRC8A (leucine rich repeat containing 8 VRAC subunit A)
- ADGRF4 (adhesion G protein-coupled receptor F4)
- LOC101752065 (angiopoietin-related protein 7-like)
- PRKX (protein kinase cAMP-dependent catalytic subunit PRKX)
- GALNT16 (polypeptide N-acetylgalactosaminyltransferase 16)
- MCTP2 (multiple C2 and transmembrane domain containing 2)
- GTF3C5 (general transcription factor IIIC subunit 5)
- ATRNL1 (attractin like 1)
- RASGRF2 (Ras protein specific guanine nucleotide releasing factor 2)
- ARL6IP5 (ADP ribosylation factor like GTPase 6 interacting protein 5)
- KCTD2 (potassium channel tetramerization domain containing 2)
- CTSL2 (cathepsin L2)
- SEPTIN11 (septin 11)
- CERS3 (ceramide synthase 3)
- TMEM229B (transmembrane protein 229B)
- TMEM117 (transmembrane protein 117)
- ACAP3 (ArfGAP with coiled-coil, ankyrin repeat and PH domains 3)
- USP14 (ubiquitin specific peptidase 14)
- ULK4 (unc-51 like kinase 4)
- DIAPH3 (diaphanous related formin 3)
- ETV1 (ETS variant 1)
- GOLGA7 (golgin A7)
- EPHA6 (EPH receptor A6)
- RFLNA (refilin A)
- IQSEC3 (IQ motif and Sec7 domain 3)
- SOS1 (SOS Ras/Rac guanine nucleotide exchange factor 1)
- PTPRJ (protein tyrosine phosphatase, receptor type J)
- GPR132 (G protein-coupled receptor 132)
- TNNT3 (troponin T3, fast skeletal type)
- CPEB4 (cytoplasmic polyadenylation element binding protein 4)
- IL20RB (interleukin 20 receptor subunit beta)
- TMEM106C (transmembrane protein 106C)
- LRRFIP1 (LRR binding FLII interacting protein 1)
- GRAMD1B (GRAM domain containing 1B)
- BIVM (basic, immunoglobulin-like variable motif containing)
- SP8 (Sp8 transcription factor)
- GOLGA5 (golgin A5)
- SELENOT (selenoprotein T)
- SLC7A2 (solute carrier family 7 member 2)
- SYPL1 (synaptophysin like 1)
- ZXDC (ZXD family zinc finger C)
- CMTR1 (cap methyltransferase 1)
- COX11 (COX11, cytochrome c oxidase copper chaperone)
- TSHZ2 (teashirt zinc finger homeobox 2)
- MAK (male germ cell associated kinase)
- MYO7B (myosin VIIB)
- CHD1L (chromodomain helicase DNA binding protein 1 like)
- RCOR3 (REST corepressor 3)
- RAB9B (RAB9B, member RAS oncogene family)
- LRRC10 (leucine rich repeat containing 10)
- FAM161A (family with sequence similarity 161 member A)
- ARHGAP45 (Rho GTPase activating protein 45)
- RESF1 (retroelement silencing factor 1)
- CCDC186 (coiled-coil domain containing 186)
- KIFC2 (kinesin family member C2)
- MKL1 (megakaryoblastic leukemia (translocation) 1)

Predicted targets, score 90 to 100 (39):
- FHDC1 (FH2 domain containing 1)
- TPP2 (tripeptidyl peptidase 2)
- APPL1 (adaptor protein, phosphotyrosine interacting with PH domain and leucine zipper 1)
- STK17B (serine/threonine kinase 17b)
- HOOK3 (hook microtubule tethering protein 3)
- CASP6 (caspase 6)
- LOC419409 (Golgi integral membrane protein 4-like)
- NDST3 (N-deacetylase and N-sulfotransferase 3)
- STXBP4 (syntaxin binding protein 4)
- CREB3L4 (cAMP responsive element binding protein 3 like 4)
- CSTPP1 (centriolar satellite-associated tubulin polyglutamylase complex regulator 1)
- RBFOX2 (RNA binding fox-1 homolog 2)
- PABIR2 (family with sequence similarity 122A)
- EML4 (EMAP like 4)
- HECTD1 (HECT domain E3 ubiquitin protein ligase 1)
- ZFHX4 (zinc finger homeobox 4)
- PLEKHO2 (pleckstrin homology domain containing O2)
- TFDP2 (transcription factor Dp-2)
- RAD51B (RAD51 paralog B)
- AKTIP (AKT interacting protein)
- ARHGEF18 (Rho guanine nucleotide exchange factor 18)
- AGGF1 (angiogenic factor with G-patch and FHA domains 1)
- BMP2K (BMP2 inducible kinase)
- TMEM201 (transmembrane protein 201)
- KCNK5 (potassium two pore domain channel subfamily K member 5)
- FXR1 (FMR1 autosomal homolog 1)
- ANTXR1 (ANTXR cell adhesion molecule 1)
- MBNL3 (muscleblind like splicing regulator 3)
- SNN (stannin)
- NFIB (nuclear factor I B)
- BCR (BCR activator of RhoGEF and GTPase)
- AKIP1 (A-kinase interacting protein 1)
- KIF26B (kinesin family member 26B)
- PAK2 (p21 (RAC1) activated kinase 2)
- RALBP1 (ralA binding protein 1)
- SEPTIN6 (septin 6)
- BNC2 (basonuclin 2)
- RNF111 (ring finger protein 111)
- ARID2 (AT-rich interaction domain 2)

Transcript models since retired from RefSeq, score 80 or more (102):
NM_001012585, XM_004935549, XM_004936418, XM_004937551, XM_004937554, XM_004938334, XM_004938336, XM_004939658, XM_004939917, XM_004940617, XM_004942050, XM_004942471, XM_004942472, XM_004942473, XM_004942474, XM_004942475, XM_004942477, XM_004942478, XM_004942479, XM_004942480, XM_004942481, XM_004942482, XM_004942486, XM_004944592, XM_015276125,
XM_015276360, XM_015277235, XM_015278245, XM_015278246, XM_015278247, XM_015278248, XM_015278249, XM_015278253, XM_015278254, XM_015278255, XM_015278388, XM_015278746, XM_015279569, XM_015280077, XM_015280079, XM_015280081, XM_015280082, XM_015280203, XM_015281230, XM_015281593, XM_015282493, XM_015282498, XM_015282541, XM_015282543, XM_015282673,
XM_015283984, XM_015283993, XM_015285813, XM_015286157, XM_015287164, XM_015287325, XM_015287331, XM_015287332, XM_015287333, XM_015287334, XM_015287622, XM_015287623, XM_015287624, XM_015287962, XM_015287979, XM_015288009, XM_015288046, XM_015288060, XM_015288062, XM_015288065, XM_015288075, XM_015288085, XM_015289276, XM_015289280, XM_015289282,
XM_015289283, XM_015289284, XM_015289285, XM_015289286, XM_015289287, XM_015289288, XM_015289289, XM_015289291, XM_015289393, XM_015289655, XM_015289957, XM_015291850, XM_015292358, XM_015292359, XM_015294874, XM_015296187, XM_015296321, XM_015299799, XM_015300164, XM_015300165, XM_416996, XM_418948, XM_420182, XM_420845, XM_424275,
XM_424482, XM_426077
